Organism: Candida albicans SC5314
Source: Gene Ontology annotations
Aspect: biological process
Evidence codes: IEA electronic annotation

Genes annotated directly (1):
- CAALFM_C104200CA (nucleoporin): acts upstream of or within, IEA

GO term: mitotic spindle pole body insertion into the nuclear envelope
A process in which the duplicated mitotic spindle pole body is inserted into a fenestra which opens in the nuclear envelope in early mitosis, and is subsequently tethered to the membrane.
Identifier: GO:0140480
Synonyms: establishment of spindle pole body localisation in nuclear envelope; establishment of spindle pole body localization in nuclear envelope; establishment of spindle pole body localization to nuclear envelope
Parent terms: is a mitotic spindle pole body localization
